# agammaglobulinemia 7

Organism: Xenopus laevis
Source: Alliance of Genome Resources disease annotations
Evidence codes: IEA electronic annotation

An agammaglobulinemia that has material basis in homozygous mutation in the PIK3R1 gene on chromosome 5q13.

Associated genes (2):
- pik3r1.L (phosphoinositide-3-kinase regulatory subunit 1 L homeolog): implicated via orthology, IEA based on PIK3R1 (Hsa)
- pik3r1.S (phosphoinositide-3-kinase regulatory subunit 1 S homeolog): implicated via orthology, IEA based on PIK3R1 (Hsa)

Identifier: DOID:0081139
Synonyms: Agammaglobulinemia 7, Autosomal Recessive; AGAMMAGLOBULINEMIA, AUTOSOMAL RECESSIVE, DUE TO PIK3R1 DEFECT; AGM7
Parent terms: is a autosomal recessive disease; is a agammaglobulinemia
